Organism: Canis lupus familiaris
Source: Gene Ontology annotations
Aspect: molecular function
Evidence codes: IEA electronic annotation

Genes annotated directly: enables, IEA (9):
SLC12A1 SLC12A2 SLC12A3 SLC12A4 SLC12A5 SLC12A6 SLC12A7 SLC12A8 SLC12A9

Further genes annotated to more specific terms (12):
- SLC6A12 (solute carrier family 6 member 12)
- SLC6A18 (solute carrier family 6 member 18)
- SLC6A2 (solute carrier family 6 member 2)
- SLC18A1 (solute carrier family 18 member A1)
- SLC6A4 (solute carrier family 6 member 4)
- SLC6A1 (solute carrier family 6 member 1)
- SLC6A3 (solute carrier family 6 member 3)
- SLC18A2 (solute carrier family 18 member A2)
- SLC6A8 (solute carrier family 6 member 8)
- SLC6A6 (solute carrier family 6 member 6)
- SLC6A11 (solute carrier family 6 member 11)
- SLC6A13 (solute carrier family 6 member 13)

GO term: chloride:monoatomic cation symporter activity
Enables the transfer of a solute or solutes from one side of a membrane to the other according to the reaction: cation(out) + Cl-(out) = cation(in) + Cl-(in).
Identifier: GO:0015377
Parent terms: is a chloride transmembrane transporter activity; is a monoatomic anion:monoatomic cation symporter activity
Child terms with annotated genes: sodium:chloride symporter activity (15); potassium:chloride symporter activity (9)
